Organism: Homo sapiens
Source: DisGeNET, all sources
Class: Mental or Behavioral Dysfunction

Score 0.1 to 0.3 (1):
MAOA

Score below 0.1, mostly text-mined (69):
CCRL2 EIF2AK1 CCHCR1 BDNF COMT WASF1 SLC6A4 AGRP CRP DRD2 FLT4 IL6 SLC6A3 PKD2L1 ARTN WASF2 AMD1 DRD4 GSS ANC AHR AMD1P2 CAMP CBS CRHR1
CSE1L CTNND1 CYP2C19 CYP2D6 ENPEP FANCB FGD1 FKBP5 FLNA GEM GRIN2D NR3C1 HPD HTR3A IL1A IL1B IL10 MARCKS MAOB MAP6 CNOT3 OXTR CNTN3 CFP PRPH2
SCT SGCA SMS TBCA TST CCN6 BCAR1 TRIOBP SYNE1 MMD AGO2 VSX1 RIN2 CIAO3 UCN2 DDX53 MARCHF11 TMX2-CTNND1 ERICD

Disease: Violence
UMLS: C0042693
